GO term: NLS-dependent protein nuclear import complex
Species: Danio rerio
Database: Gene Ontology annotations
Description: A dimer consisting of an alpha and a beta-subunit that imports proteins with an NLS into the nucleus through a nuclear pore.
Identifier: GO:0042564
Parent terms: is a nucleocytoplasmic transport complex
Aspect: cellular component
Evidence codes: IBA biological aspect of ancestor

Genes annotated directly: part of, IBA (4):
- kpna1 (karyopherin subunit alpha 1)
- kpna3 (karyopherin subunit alpha 3)
- kpna5 (karyopherin subunit alpha 5)
- kpna6 (karyopherin subunit alpha 6)
